Organism: Homo sapiens
Source: Harmonizome dataset HuGE Navigator Gene-Phenotype Associations
Set type: phenotype
Association: gene-phenotype associations by automated GWAS curation
Measurement: genetic association by text-mining

Genes (150):
- HLA-E (major histocompatibility complex, class I, E)
- POLB (DNA polymerase beta)
- TERT (telomerase reverse transcriptase)
- KIR3DL2 (killer cell immunoglobulin like receptor, three Ig domains and long cytoplasmic tail 2)
- CHST9 (carbohydrate sulfotransferase 9)
- ICOS (inducible T cell costimulator)
- FASLG (Fas ligand)
- LIG1 (DNA ligase 1)
- ERCC5 (ERCC excision repair 5, endonuclease)
- U2AF1 (U2 small nuclear RNA auxiliary factor 1)
- CBL (Cbl proto-oncogene)
- XRCC1 (X-ray repair cross complementing 1)
- TYMP (thymidine phosphorylase)
- HLA-B (major histocompatibility complex, class I, B)
- IL1B (interleukin 1 beta)
- RFC3 (replication factor C subunit 3)
- HLA-A (major histocompatibility complex, class I, A)
- CD14 (CD14 molecule)
- TDG (thymine DNA glycosylase)
- ANKRD62P1-PARP4P3 (ANKRD62P1-PARP4P3 readthrough, transcribed pseudogene)
- CCL5 (C-C motif chemokine ligand 5)
- GSTA1 (glutathione S-transferase alpha 1)
- IL23R (interleukin 23 receptor)
- HLA-DPA1 (major histocompatibility complex, class II, DP alpha 1)
- DPYD (dihydropyrimidine dehydrogenase)
- VDR (vitamin D receptor)
- IL1RN (interleukin 1 receptor antagonist)
- KLRK1 (killer cell lectin like receptor K1)
- DNMT3A (DNA methyltransferase 3 alpha)
- IL15RA (interleukin 15 receptor subunit alpha)
- NQO1 (NAD(P)H quinone dehydrogenase 1)
- TLR9 (toll like receptor 9)
- GSTM1 (glutathione S-transferase mu 1)
- XRCC3 (X-ray repair cross complementing 3)
- MBD4 (methyl-CpG binding domain 4, DNA glycosylase)
- CD28 (CD28 molecule)
- TET2 (tet methylcytosine dioxygenase 2)
- GATA2 (GATA binding protein 2)
- MPG (N-methylpurine DNA glycosylase)
- CD86 (CD86 molecule)
- F5 (coagulation factor V)
- JAK2 (Janus kinase 2)
- CYP2C19 (cytochrome P450 family 2 subfamily C member 19)
- OGG1 (8-oxoguanine DNA glycosylase)
- MTRR (5-methyltetrahydrofolate-homocysteine methyltransferase reductase)
- IL2 (interleukin 2)
- ABCB1 (ATP binding cassette subfamily B member 1)
- SMARCB1 (SWI/SNF related BAF chromatin remodeling complex subunit B1)
- HLA-C (major histocompatibility complex, class I, C)
- NLRP2 (NLR family pyrin domain containing 2)
- HMGB1 (high mobility group box 1)
- CCR5 (C-C motif chemokine receptor 5)
- MUTYH (mutY DNA glycosylase)
- KIR3DL1 (killer cell immunoglobulin like receptor, three Ig domains and long cytoplasmic tail 1)
- MTHFR (methylenetetrahydrofolate reductase)
- HLA-DRB1 (major histocompatibility complex, class II, DR beta 1)
- MPO (myeloperoxidase)
- FCGR2A (Fc gamma receptor IIa)
- B4GALT1 (beta-1,4-galactosyltransferase 1)
- IL10 (interleukin 10)
- SMARCD3 (SWI/SNF related BAF chromatin remodeling complex subunit D3)
- F2 (coagulation factor II, thrombin)
- MGAT3 (beta-1,4-mannosyl-glycoprotein 4-beta-N-acetylglucosaminyltransferase)
- RFC1 (replication factor C subunit 1)
- POLE (DNA polymerase epsilon, catalytic subunit)
- PON1 (paraoxonase 1)
- HLA-DPB1 (major histocompatibility complex, class II, DP beta 1)
- IL6 (interleukin 6)
- IRF4 (interferon regulatory factor 4)
- TLR2 (toll like receptor 2)
- KIR2DL4 (killer cell immunoglobulin like receptor, two Ig domains and long cytoplasmic tail 4)
- EPHA3 (EPH receptor A3)
- TLR4 (toll like receptor 4)
- IL4R (interleukin 4 receptor)
- GSTT1 (glutathione S-transferase theta 1)
- KIR3DL3 (killer cell immunoglobulin like receptor, three Ig domains and long cytoplasmic tail 3)
- ASXL1 (ASXL transcriptional regulator 1)
- RAET1L (retinoic acid early transcript 1L)
- SRSF2 (serine and arginine rich splicing factor 2)
- IL6ST (interleukin 6 cytokine family signal transducer)
- CTLA4 (cytotoxic T-lymphocyte associated protein 4)
- CXCL12 (C-X-C motif chemokine ligand 12)
- TYMS (thymidylate synthetase)
- RFC5 (replication factor C subunit 5)
- KIR2DL1 (killer cell immunoglobulin like receptor, two Ig domains and long cytoplasmic tail 1)
- TNF (tumor necrosis factor)
- TGFB1 (transforming growth factor beta 1)
- KMT5B (lysine methyltransferase 5B)
- GSTP1 (glutathione S-transferase pi 1)
- KDR (kinase insert domain receptor)
- HPSE (heparanase)
- TNFRSF1B (TNF receptor superfamily member 1B)
- MEFV (MEFV innate immunity regulator, pyrin)
- ITPA (inosine triphosphatase)
- NBN (nibrin)
- IKZF1 (IKAROS family zinc finger 1)
- SF3B1 (splicing factor 3b subunit 1)
- DERL3 (derlin 3)
- SMUG1 (single-strand-selective monofunctional uracil-DNA glycosylase 1)
- HLA-DRB5 (major histocompatibility complex, class II, DR beta 5)
- CCR6 (C-C motif chemokine receptor 6)
- POLI (DNA polymerase iota)
- HSPA1L (heat shock protein family A (Hsp70) member 1 like)
- RFC4 (replication factor C subunit 4)
- HLA-DQA1 (major histocompatibility complex, class II, DQ alpha 1)
- NTHL1 (nth like DNA glycosylase 1)
- NOD2 (nucleotide binding oligomerization domain containing 2)
- UNG (uracil DNA glycosylase)
- CYP2B6 (cytochrome P450 family 2 subfamily B member 6)
- IL7R (interleukin 7 receptor)
- ANKRD55 (ankyrin repeat domain 55)
- PTPN22 (protein tyrosine phosphatase non-receptor type 22)
- HLA-DRB4 (major histocompatibility complex, class II, DR beta 4)
- IFNG (interferon gamma)
- MBL2 (mannose binding lectin 2)
- ABCF2 (ATP binding cassette subfamily F member 2)
- IL10RA (interleukin 10 receptor subunit alpha)
- IL4 (interleukin 4)
- ST6GAL1 (ST6 beta-galactoside alpha-2,6-sialyltransferase 1)
- CXCL10 (C-X-C motif chemokine ligand 10)
- ITGAV (integrin subunit alpha V)
- POLD2 (DNA polymerase delta 2, accessory subunit)
- PCNA (proliferating cell nuclear antigen)
- ITGA3 (integrin subunit alpha 3)
- IL18 (interleukin 18)
- PECAM1 (platelet and endothelial cell adhesion molecule 1)
- FUT8 (fucosyltransferase 8)
- VEGFA (vascular endothelial growth factor A)
- CEBPA (CCAAT enhancer binding protein alpha)
- HLA-DRB3 (major histocompatibility complex, class II, DR beta 3)
- NLRP3 (NLR family pyrin domain containing 3)
- NOS2 (nitric oxide synthase 2)
- HLA-H (major histocompatibility complex, class I, H (pseudogene))
- TPMT (thiopurine S-methyltransferase)
- FEN1 (flap structure-specific endonuclease 1)
- CYP2C9 (cytochrome P450 family 2 subfamily C member 9)
- PNKP (polynucleotide kinase 3'-phosphatase)
- FAS (Fas cell surface death receptor)
- IL1A (interleukin 1 alpha)
- APEX1 (apurinic/apyrimidinic endodeoxyribonuclease 1)
- HFE (homeostatic iron regulator)
- GZMB (granzyme B)
- HLA-DQB1 (major histocompatibility complex, class II, DQ beta 1)
- POLD1 (DNA polymerase delta 1, catalytic subunit)
- P2RX7 (purinergic receptor P2X 7)
- FCGR3A (Fc gamma receptor IIIa)
- SLC19A1 (solute carrier family 19 member 1)
- LIG3 (DNA ligase 3)
- RFC2 (replication factor C subunit 2)
- KIT (KIT proto-oncogene, receptor tyrosine kinase)

Gene set: Hematologic Neoplasms
